Organism: Drosophila melanogaster
Source: Gene Ontology annotations
Aspect: biological process
Evidence codes: IBA biological aspect of ancestor; IDA direct assay; IEA electronic annotation; IMP mutant phenotype

Genes annotated directly (6):
- IKKbeta (I-kappaB kinase beta): involved in, IMP PMID:24993778; IBA
- Myd88 (Myd88): involved in, IEA
- NSD (Nuclear receptor binding SET domain protein): involved in, IDA PMID:37176149
- Tak1 (TGF-beta activated kinase 1): involved in, IBA
- Takl1 (Tak1-like 1): involved in, IBA
- Traf6 (TNF-receptor-associated factor 6): involved in, IMP PMID:14585960

GO term: positive regulation of canonical NF-kappaB signal transduction
Any process that activates or increases the frequency, rate or extent of a canonical NF-kappaB signaling cascade.
Identifier: GO:0043123
Synonyms: activation of I-kappaB kinase/NF-kappaB cascade; positive regulation of I-kappaB kinase/NF-kappaB cascade; positive regulation of I-kappaB kinase/NF-kappaB signaling; up regulation of I-kappaB kinase/NF-kappaB cascade; up-regulation of I-kappaB kinase/NF-kappaB cascade; upregulation of I-kappaB kinase/NF-kappaB cascade
Parent terms: is a regulation of canonical NF-kappaB signal transduction; is a positive regulation of intracellular signal transduction
Regulates: positively regulates canonical NF-kappaB signal transduction
